Organism: Homo sapiens
Source: Enrichr library PFOCR Pathways 2023
Set type: genes read from a pathway figure of a published paper
Resource: https://pfocr.wikipathways.org/

Genes (9):
- MUSK (muscle associated receptor tyrosine kinase)
- LAT (linker for activation of T cells)
- MST1 (macrophage stimulating 1)
- PAK1 (p21 (RAC1) activated kinase 1)
- LATS1 (large tumor suppressor kinase 1)
- NF2 (NF2, moesin-ezrin-radixin like (MERLIN) tumor suppressor)
- LRP4 (LDL receptor related protein 4)
- LATS2 (large tumor suppressor kinase 2)
- ILK (integrin linked kinase)

Gene set: PMC6562634 F3
Study: PMC6562634
